# cyclosporine

Organism: Homo sapiens
Source: Harmonizome dataset GeneRIF Biological Term Annotations
Set type: biological term
Association: gene-biological term associations from literature-supported statements describing functions of genes
Measurement: association by literature curation

Genes (38):
MITF, PCNA, SLCO1B1, IL2RA, SLCO1B3, TGFB1, FCGR3A, LCN2, MYC, MMP9, NOD1, PPP3CB, MMP3, SLC2A4, JUN, NFATC1, MMP1, ABCB1, MYH7, CTSB, EPO, NR1I2, TGFBI, CDKN1A, PPIA,
CYP3A5, LILRB2, CREBBP, LILRB4, EGFR, ATF3, NFE2L2, ACE, GSTM1, TNFRSF4, CYP3A4, NOS3, IDO1
